# ribosomal subunit

Organism: Caenorhabditis elegans
Source: Gene Ontology annotations
Aspect: cellular component
Evidence codes: IEA electronic annotation

Either of the two subunits of a ribosome: the ribosomal large subunit or the ribosomal small subunit.

Genes annotated directly (1):
- mrps-16 (Small ribosomal subunit protein bS16m): part of, IEA

Further genes annotated to more specific terms (142):
- dap-3 (Small ribosomal subunit protein mS29)
- fau-1 (Ubiquitin-like domain-containing protein)
- metl-17 (Methyltransferase-like protein 17, mitochondrial)
- mrpl-1 (39S ribosomal protein L1, mitochondrial)
- mrpl-10 (Large ribosomal subunit protein uL10m)
- mrpl-11 (Large ribosomal subunit protein uL11m)
- mrpl-12 (Mitochondrial Ribosomal Protein, Large)
- mrpl-13 (Ribosomal protein L13)
- mrpl-15 (Large ribosomal subunit protein uL15m)
- mrpl-16 (Large ribosomal subunit protein uL16m)
- mrpl-17 (Large ribosomal subunit protein bL17m)
- mrpl-18 (Large ribosomal subunit protein uL18m)
- mrpl-19 (Large ribosomal subunit protein bL19m)
- mrpl-2 (Large ribosomal subunit protein uL2 C-terminal domain-containing protein;Ribosomal_L2_C domain-containing protein)
- mrpl-20 (Mitochondrial Ribosomal Protein, Large)
- mrpl-21 (Large ribosomal subunit protein bL21m)
- mrpl-22 (Large ribosomal subunit protein uL22m)
- mrpl-23 (Large ribosomal subunit protein uL23m)
- mrpl-28 (Large ribosomal subunit protein bL28m)
- mrpl-30 (39S ribosomal protein L30, mitochondrial)
- mrpl-32 (Large ribosomal subunit protein bL32m)
- mrpl-34 (Large ribosomal subunit protein mL43)
- mrpl-36 (Ribosomal protein)
- mrpl-38 (Large ribosomal subunit protein mL38)
- mrpl-4 (Large ribosomal subunit protein uL4m)
- mrpl-40 (Large ribosomal subunit protein mL40)
- mrpl-41 (Large ribosomal subunit protein mL41)
- mrpl-44 (Large ribosomal subunit protein mL44)
- mrpl-46 (Large ribosomal subunit protein mL46)
- mrpl-47 (Large ribosomal subunit protein uL29m)
- mrpl-49 (Large ribosomal subunit protein mL49)
- mrpl-50 (Large ribosomal subunit protein mL50)
- mrpl-51 (Large ribosomal subunit protein mL51)
- mrpl-53 (Mitochondrial Ribosomal Protein, Large)
- mrpl-54 (Large ribosomal subunit protein mL54)
- mrpl-55 (39S ribosomal protein L55, mitochondrial)
- mrpl-9 (Large ribosomal subunit protein bL9m)
- mrps-10 (Small ribosomal subunit protein uS10m)
- mrps-11 (Ribosomal protein S11)
- mrps-12 (Small ribosomal subunit protein uS12m)
- mrps-14 (Small ribosomal subunit protein uS14m)
- mrps-15 (Small ribosomal subunit protein uS15m)
- mrps-17 (Small ribosomal subunit protein uS17m)
- mrps-18.C (28S ribosomal protein S18c, mitochondrial)
- mrps-18A (28S ribosomal protein S18a, mitochondrial)
- mrps-18B (28S ribosomal protein S18-2, mitochondrial)
- mrps-18C (Large ribosomal subunit protein uL3m)
- mrps-2 (Small ribosomal subunit protein uS2m)
- mrps-21 (Mitochondrial Ribosomal Protein, Small)
- mrps-22 (Mitochondrial Ribosomal Protein, Small)
- mrps-23 (Small ribosomal subunit protein mS23)
- mrps-24 (Small ribosomal subunit protein uS3m)
- mrps-25 (Small ribosomal subunit protein mS25)
- mrps-26 (Small ribosomal subunit protein mS26)
- mrps-28 (Mitochondrial Ribosomal Protein, Small)
- mrps-30 (Mitochondrial Ribosomal Protein, Small)
- mrps-31 (Small ribosomal subunit protein mS31)
- mrps-34 (Mitochondrial Ribosomal Protein, Small)
- mrps-35 (Small ribosomal subunit protein mS35 mitochondrial conserved domain-containing protein)
- mrps-5 (Small ribosomal subunit protein uS5m)
- mrps-6 (Small ribosomal subunit protein bS6m)
- mrps-7 (Small ribosomal subunit protein uS7m)
- mrps-9 (Small ribosomal subunit protein uS9m)
- rpl-10a (Large ribosomal subunit protein uL1)
- rpl-10L (Large ribosomal subunit protein uL16)
- rpl-11.1 (Large ribosomal subunit protein uL5A)
- rpl-11.2 (Large ribosomal subunit protein uL5B)
- rpl-12 (Large ribosomal subunit protein uL11)
- rpl-13 (Large ribosomal subunit protein eL13)
- rpl-13A (Large ribosomal subunit protein uL13)
- rpl-14 (Large ribosomal subunit protein eL14)
- rpl-15 (Large ribosomal subunit protein eL15)
- rpl-17 (Large ribosomal subunit protein uL22)
- rpl-18 (Large ribosomal subunit protein eL18)
- rpl-18A (Large ribosomal subunit protein eL20)
- rpl-19 (Large ribosomal subunit protein eL19)
- rpl-21 (Large ribosomal subunit protein eL21)
- rpl-23 (Large ribosomal subunit protein uL14)
- rpl-23A.1 (Large ribosomal subunit protein uL23A)
- rpl-23A.2 (Large ribosomal subunit protein uL23B)
- rpl-24 (Large ribosomal subunit protein eL24)
- rpl-26 (Large ribosomal subunit protein uL24)
- rpl-27 (Large ribosomal subunit protein eL27)
- rpl-27A (Large ribosomal subunit protein uL15)
- rpl-28 (Large ribosomal subunit protein eL28)
- rpl-29 (60S ribosomal protein L29)
- rpl-3 (Large ribosomal subunit protein uL3)
- rpl-30 (Large ribosomal subunit protein eL30)
- rpl-31 (Large ribosomal subunit protein eL31)
- rpl-32 (60S ribosomal protein L32)
- rpl-34 (Large ribosomal subunit protein eL34)
- rpl-35 (Large ribosomal subunit protein uL29)
- rpl-35A (Large ribosomal subunit protein eL33)
- rpl-36 (Large ribosomal subunit protein eL36)
- rpl-36A (Large ribosomal subunit protein eL42)
- rpl-37.1 (Ribosomal protein L37)
- rpl-37.2 (Large ribosomal subunit protein eL37)
- rpl-37A (Large ribosomal subunit protein eL43)
- rpl-38 (Large ribosomal subunit protein eL38)
- rpl-39 (Large ribosomal subunit protein eL39)
- rpl-4 (Large ribosomal subunit protein uL4)
- rpl-5 (Large ribosomal subunit protein uL18)
- rpl-6 (Large ribosomal subunit protein eL6)
- rpl-7 (Large ribosomal subunit protein uL30)
- rpl-7A (Large ribosomal subunit protein eL8)
- rpl-8 (Large ribosomal subunit protein uL2)
- rpl-9 (Large ribosomal subunit protein uL6)
- rplp-0 (Large ribosomal subunit protein uL10)
- rplp-1 (Large ribosomal subunit protein P1)
- rplp-2.1 (Large ribosomal subunit protein P2)
- rplp-2.2 (Large ribosomal subunit protein P2)
- rps-10 (Plectin/eS10 N-terminal domain-containing protein)
- rps-11 (Small ribosomal subunit protein uS17)
- rps-12 (Small ribosomal subunit protein eS12)
- rps-13 (Small ribosomal subunit protein uS15)
- rps-14 (Small ribosomal subunit protein uS11)
- rps-15 (Small ribosomal subunit protein uS19)
- rps-15A (Ribosomal Protein, Small subunit)
- rps-16 (Small ribosomal subunit protein uS9)
- rps-17 (Small ribosomal subunit protein eS17)
- rps-18 (Small ribosomal subunit protein uS13)
- rps-19 (Small ribosomal subunit protein eS19)
- rps-2 (Small ribosomal subunit protein uS5)
- rps-20 (Small ribosomal subunit protein uS10)
- rps-21 (Small ribosomal subunit protein eS21)
- rps-23 (Small ribosomal subunit protein uS12)
- rps-24 (Small ribosomal subunit protein eS24)
- rps-25 (Small ribosomal subunit protein eS25)
- rps-26 (Small ribosomal subunit protein eS26)
- rps-27 (Small ribosomal subunit protein eS27)
- rps-28 (Small ribosomal subunit protein eS28)
- rps-29 (Small ribosomal subunit protein uS14)
- rps-3 (Small ribosomal subunit protein uS3)
- rps-3A (Small ribosomal subunit protein eS1)
- rps-4 (Small ribosomal subunit protein eS4)
- rps-5 (Small ribosomal subunit protein uS7)
- rps-7 (Small ribosomal subunit protein eS7)
- rps-8 (Small ribosomal subunit protein eS8)
- rps-9 (Small ribosomal subunit protein uS4)
- rpsa-1 (Small ribosomal subunit protein uS2)
- T07A9.14 (Small ribosomal subunit protein eS24)
- Y95D11A.1 (Large ribosomal subunit protein mL52)

Identifier: GO:0044391
Parent terms: is a ribonucleoprotein complex; part of ribosome
Child terms with annotated genes: large ribosomal subunit (85); small ribosomal subunit (58)
